microRNA set: L1CAM interactions
Species: Homo sapiens
Database: miEAA, miRPathDB Reactome mature

microRNAs (18):
- hsa-miR-448
- hsa-miR-574-3p
- hsa-miR-331-3p
- hsa-miR-152-3p
- hsa-miR-9-3p
- hsa-miR-224-5p
- hsa-miR-148a-3p
- hsa-miR-6756-5p
- hsa-miR-518b
- hsa-miR-8059
- hsa-miR-503-5p
- hsa-miR-6846-3p
- hsa-miR-4471
- hsa-miR-6766-5p
- hsa-miR-4744
- hsa-miR-214-3p
- hsa-miR-205-5p
- hsa-miR-34a-5p
